Cicatricial lagophthalmos
Homo sapiens, Human Phenotype Ontology gene annotations

A type of lagophthalmos that occurs following trauma or surgery.

Identifier: HP:0030004
Synonyms: Eyelids stay open due to scarring; Inability to close the eyelids due to scarring
Parent terms: is a Lagophthalmos

Genes with this phenotype in their diseases (1):
- RIPK4 (receptor interacting serine/threonine kinase 4): Bartsocas-Papas syndrome 1 (OMIM:263650, 1/4)
